Organism: Homo sapiens
Source: DGIdb

Targets (5):
- ALDH1A1 (aldehyde dehydrogenase 1 family member A1): DTC
- BAZ2B (bromodomain adjacent to zinc finger domain 2B): DTC
- EHMT2 (euchromatic histone lysine methyltransferase 2): DTC
- KDM4A (lysine demethylase 4A): DTC
- MITF (melanocyte inducing transcription factor): DTC

Compound: DNDI1417809
